# Linsitinib

Organism: Homo sapiens
Source: DSigDB
Evidence: PubChem bioassay activity

Targets (1):
- YES1 (YES proto-oncogene 1, Src family tyrosine kinase): Potency 1.7291 uM
